Organism: Arabidopsis thaliana
Source: Gene Ontology annotations
Aspect: biological process
Evidence codes: IBA biological aspect of ancestor; IEA electronic annotation; IEP expression pattern; IGI genetic interaction; IMP mutant phenotype

Genes annotated directly (10):
- BOP1 (Ankyrin repeat family protein / BTB/POZ domain-containing protein): acts upstream of or within, IGI with BOP2 PMID:23116333 | involved in, IBA; IEA
- BOP2 (Ankyrin repeat family protein / BTB/POZ domain-containing protein): acts upstream of or within, IGI with BOP1 PMID:23116333 | involved in, IBA; IEA
- ERF2 (ethylene responsive element binding factor 2): acts upstream of or within, IMP PMID:16183832 | involved in, IBA
- ERF4 (ethylene responsive element binding factor 4): acts upstream of or within, IMP PMID:16183832 | involved in, IBA
- GLR3.3 (glutamate receptor 3.3): involved in, IMP PMID:23969459
- GLR3.6 (glutamate receptor 3.6): involved in, IMP PMID:23969459
- JAR1 (Auxin-responsive GH3 family protein): acts upstream of or within, IMP PMID:9724702 | involved in, IMP PMID:9724702
- MKK3 (mitogen-activated protein kinase kinase 3): acts upstream of or within, IEP PMID:17369371
- MPK6 (MAP kinase 6): acts upstream of or within, IMP PMID:17369371
- WRKY70 (WRKY DNA-binding protein 70): acts upstream of negative effect, IMP PMID:16623907

Genes annotated directly: involved in, IBA (6):
AOC1, AOC2, AOC3, AOC4, ERF-1, ERF8

Shown not to apply (1):
- SIZ1 (DNA-binding protein with MIZ/SP-RING zinc finger, PHD-finger and SAP domain-containing protein): involved in, IMP PMID:17163880

GO term: induced systemic resistance, jasmonic acid mediated signaling pathway
The series of molecular signals mediated by jasmonic acid involved in induced systemic resistance.
Identifier: GO:0009864
Synonyms: induced systemic resistance, jasmonic acid mediated signalling pathway; jasmonic acid mediated signaling pathway (induced systemic resistance)
Parent terms: is a activation of innate immune response; is a immune effector process; is a jasmonic acid mediated signaling pathway; part of induced systemic resistance
